glycogen storage disease Ia
Danio rerio, Alliance of Genome Resources disease annotations

A glycogen storage disease I that has material basis in homozygous or compound heterozygous mutation in the G6PC gene, which encodes glucose-6-phosphatase (G6Pase), on chromosome 17q21.

Identifier: DOID:2749
Synonyms: G6PC1-RELATED CONDITION; GLUCOSE-6-PHOSPHATASE DEFICIENCY; GLYCOGEN STORAGE DISEASE DUE TO GLUCOSE-6-PHOSPHATASE DEFICIENCY TYPE IA; glycogen storage disease type 1A; glycogen storage disease type IA; GSD1A
Parent terms: is a autosomal recessive disease; is a glycogen storage disease I
Evidence codes: IEA electronic annotation

Associated genes (3):
- g6pc1a.1 (glucose-6-phosphatase catalytic subunit 1a, tandem duplicate 1): implicated via orthology, IEA based on G6PC1 (Hsa), G6pc1 (Mmu)
- g6pc1a.2 (glucose-6-phosphatase catalytic subunit 1a, tandem duplicate 2): implicated via orthology, IEA based on G6PC1 (Hsa), G6pc1 (Mmu)
- g6pc1b (glucose-6-phosphatase catalytic subunit 1b): implicated via orthology, IEA based on G6PC1 (Hsa), G6pc1 (Mmu)
